Gene list: PMC10363146-41598 2023 38681 MOESM1 ESM.pdf-436-ZNF462 ZNF462
Species: Homo sapiens
Database: Enrichr library Rummagene transcription factors
Study: PMC10363146
Set type: gene sets mined from supplementary tables of open-access papers
Resource: https://rummagene.com/

Genes (25):
- GPR84 (G protein-coupled receptor 84)
- CCDC184 (coiled-coil domain containing 184)
- ADAMTS2 (ADAM metallopeptidase with thrombospondin type 1 motif 2)
- TAF11 (TATA-box binding protein associated factor 11)
- APLF (aprataxin and PNKP like factor)
- PUS7 (pseudouridine synthase 7)
- UGDH (UDP-glucose 6-dehydrogenase)
- DAB2 (DAB adaptor protein 2)
- SLC4A1AP (solute carrier family 4 member 1 adaptor protein)
- SLC25A37 (solute carrier family 25 member 37)
- LONRF3 (LON peptidase N-terminal domain and ring finger 3)
- ZMYM4 (zinc finger MYM-type containing 4)
- PLEKHG2 (pleckstrin homology and RhoGEF domain containing G2)
- TRDMT1 (tRNA aspartic acid methyltransferase 1)
- HNRNPR (heterogeneous nuclear ribonucleoprotein R)
- TRPV2 (transient receptor potential cation channel subfamily V member 2)
- FOSL1 (FOS like 1, AP-1 transcription factor subunit)
- YWHAG (tyrosine 3-monooxygenase/tryptophan 5-monooxygenase activation protein gamma)
- NES (nestin)
- WDR33 (WD repeat domain 33)
- SIGLEC14 (sialic acid binding Ig like lectin 14)
- FOXC2 (forkhead box C2)
- SIGLEC5 (sialic acid binding Ig like lectin 5)
- AGAP1 (ArfGAP with GTPase domain, ankyrin repeat and PH domain 1)
- CD69 (CD69 molecule)
